Organism: Homo sapiens
Source: miEAA, GO Annotations indirect mature

microRNAs (7):
hsa-miR-6771-3p, hsa-miR-3190-5p, hsa-miR-3606-5p, hsa-miR-548s, hsa-miR-6849-3p, hsa-miR-3926, hsa-miR-4786-5p

microRNA set: transaminase activity (GO:0008483)
